Hyperaldosteronism familial type 2
Homo sapiens, Enrichr library Rare Diseases GeneRIF Gene Lists

Set type: genes associated with a disease
Resource: https://www.ncbi.nlm.nih.gov/gene/about-generif

Genes (16):
AGTR1, ARHGEF25, CACNA1H, CLCNKB, CYP11B1, CYP11B2, EDNRB, GNA12, KCNJ1, KCNJ5, MEN1, PMS2, RBAK, RHOA, SLC12A1, SLC12A3
